Gene set: GOBP_GDP_L_FUCOSE_METABOLIC_PROCESS
Species: Mus musculus
Database: MSigDB 2026.2.Mm, GO biological process
Description: GDP-L-fucose metabolic process
Exact source: GO:0046368

Members (7):
Fpgt, Fut8, Gmds, Fuom, Slc35c1, Fcsk, Gfus
